GO term: alpha-mannosidase activity
Species: Bos taurus
Database: Gene Ontology annotations
Description: Catalysis of the hydrolysis of terminal, non-reducing alpha-D-mannose residues in alpha-D-mannosides.
Identifier: GO:0004559
Parent terms: is a mannosidase activity
Child terms with annotated genes: glycoprotein endo-alpha-1,2-mannosidase activity (1); mannosyl-oligosaccharide mannosidase activity (8)
Aspect: molecular function
Evidence codes: IBA biological aspect of ancestor; IEA electronic annotation; ISS sequence or structural similarity

Genes annotated directly (1):
- MAN2B1 (mannosidase alpha class 2B member 1): enables, IEA; ISS; IBA

Genes annotated directly: enables, IEA; IBA (4):
LOC532207 LOC528518 LOC523503 MAN2C1

Genes annotated directly: enables, IEA (6):
LOC107132586, LOC781835, MAN2A1, MAN2A2, MANEA, MANEAL

Further genes annotated to more specific terms (8):
- EDEM1 (ER degradation enhancing alpha-mannosidase like protein 1)
- EDEM2 (ER degradation enhancing alpha-mannosidase like protein 2)
- EDEM3 (ER degradation enhancing alpha-mannosidase like protein 3)
- LOC100336900 (mannosidase, alpha, class 1B, member 1)
- MAN1A1 (mannosidase alpha class 1A member 1)
- MAN1A2 (mannosidase alpha class 1A member 2)
- MAN1B1 (mannosidase alpha class 1B member 1)
- MAN1C1 (mannosidase alpha class 1C member 1)
